# Odonto-onycho-dermal dysplasia

Organism: Homo sapiens
Source: Orphanet rare diseases and associated genes

A rare, genetic, ectodermal dysplasia syndrome characterized by dental abnormalities (primarily agenesis of the permanent and deciduous teeth with cone-shaped incisors and canines), onychodysplasia, palmoplantar hyperkeratosis, dry skin and, more variably, hypotrichosis, and sweat gland dysfunction (hyper- or hypohidrosis).

Associated genes (1):
- WNT10A (Wnt family member 10A): disease-causing germline mutation(s), PMID:17847007 PMID:24458874

Identifier: ORPHA:2721
Parent terms: is a Ectodermal dysplasia syndrome; is a Malformation syndrome with odontal and/or periodontal component; is a Autosomal recessive disease with diffuse palmoplantar keratoderma as a major feature; is a Genetic malformation syndrome with odontal and/or periodontal component
